# adult gamma Kenyon cell

Organism: Drosophila melanogaster
Source: FlyBase phenotype annotations (phenotypic class, or the anatomical structure affected)

Gamma Kenyon cell of the adult mushroom body. It develops from a larval gamma Kenyon cell that is remodeled during the pupal stage (Lee et al., 1999; Kunz et al., 2012). It expresses sNPF (Johard et al., 2008; Barnstedt et al., 2016; Croset et al., 2018). There are around 700 neurons of this type per hemisphere (Li et al., 2020).

Genes whose perturbation gives this phenotype (2):
- orion (orion): orion<ΔC> PMID:33758182; orion<1> (cell non-autonomous) PMID:33758182
- Hr39 (Hormone receptor-like in 39): Hr39<C13> PMID:33758182

Identifier: FBbt:00049828
Synonyms: adult gamma KC; adult gamma neuron; adult mushroom body gamma neuron; KCg
Parent terms: is a sNPF neuron; is a adult Kenyon cell; is a neurosecretory cell of adult brain; is a adult peptidergic neuron; is a gamma Kenyon cell
